GO0050982 detection of mechanical stimulus
Mus musculus, miEAA, miRWalk GO mature

microRNAs (1):
mmu-miR-340-5p
